Relations of Homo sapiens ADARB2-AS1 in curated interaction databases, through Pathway Commons

ADARB2-AS1 interacts with HNRNPH1 (BioGRID) [PMID 26760575].